# uterus

Organism: Caenorhabditis elegans
Source: Alliance of Genome Resources curated wild-type expression

The organ in which the eggs are developed and protected until laid.

Genes expressed here (251):
- msp-53: (Nematoda Life Stage, immunohistochemistry) PMID:15975936
- msp-54: (Nematoda Life Stage, immunohistochemistry) PMID:15975936
- cpl-1: (Nematoda Life Stage, in situ reporter) PMID:11707440
- msp-47: (Nematoda Life Stage, immunohistochemistry) PMID:15975936
- rpt-2: (Nematoda Life Stage, in situ reporter) PMID:15338614
- let-7 (ncRNA): (Nematoda Life Stage, in situ reporter) PMID:18981266
- sup-29: (L4 larva Ce, in situ reporter) PMID:27560950
- msp-56: (Nematoda Life Stage, immunohistochemistry) PMID:15975936
- pas-5 (Proteasome subunit alpha type-5): (Nematoda Life Stage, in situ reporter) PMID:21930893
- ngat-1 (Beta-1,4-N-acetylgalactosaminyltransferase): (Nematoda Life Stage, in situ reporter) PMID:11997343
- erm-1: (Nematoda Life Stage, in situ reporter) PMID:15338614
- mir-240: (Nematoda Life Stage, in situ reporter) PMID:18981266
- wrt-5: (Nematoda Life Stage, in situ reporter) PMID:10523520
- tin-44: (Nematoda Life Stage, in situ reporter) PMID:15338614
- msp-52: (Nematoda Life Stage, immunohistochemistry) PMID:15975936
- C17H11.6: (Nematoda Life Stage, in situ reporter) PMID:15338614
- rund-1: (Nematoda Life Stage, in situ reporter) PMID:24698274
- rpl-12: (Nematoda Life Stage, in situ reporter) PMID:15338614
- inx-9: (Nematoda Life Stage, in situ reporter) PMID:19621339
- sup-7: (adult Ce, in situ reporter) PMID:27560950; (L4 larva Ce, in situ reporter) PMID:27560950
- sup-21 (tRNA-Trp): (L4 larva Ce, in situ reporter) PMID:27560950; (adult Ce, in situ reporter) PMID:27560950
- rer-1: (Nematoda Life Stage, in situ reporter) PMID:15338614
- msp-60: (Nematoda Life Stage, immunohistochemistry) PMID:15975936
- ephx-1: (Nematoda Life Stage, in situ reporter) PMID:15338614
- msp-55: (Nematoda Life Stage, immunohistochemistry) PMID:15975936
- doxa-1: (Nematoda Life Stage, in situ reporter) PMID:23028364
- ced-12: (Nematoda Life Stage, in situ reporter) PMID:15338614
- eff-1: (Nematoda Life Stage, in situ reporter) PMID:11879640
- mcm-2: (Nematoda Life Stage, in situ reporter) PMID:11997343; (Nematoda Life Stage, in situ reporter) PMID:15338614
- pan-1: (Nematoda Life Stage, in situ reporter) PMID:23682709
- ntl-2.1: (Nematoda Life Stage, in situ reporter) PMID:15338614
- vang-1: (Nematoda Life Stage, in situ reporter) PMID:21912529
- baz-2: (Nematoda Life Stage, in situ reporter)
- sup-24: (L4 larva Ce, in situ reporter) PMID:27560950; (adult Ce, in situ reporter) PMID:27560950
- ZK632.12: (Nematoda Life Stage, in situ reporter) PMID:15338614
- msp-42: (Nematoda Life Stage, immunohistochemistry) PMID:15975936
- msp-113: (Nematoda Life Stage, immunohistochemistry) PMID:15975936
- ceh-74: (Nematoda Life Stage, in situ reporter) PMID:15338614
- elo-2: (Nematoda Life Stage, in situ reporter) PMID:12586704
- snr-5: (Nematoda Life Stage, in situ reporter) PMID:15338614
- lin-7: (Nematoda Life Stage, expression assay) PMID:33526581
- sel-9: (Nematoda Life Stage, in situ reporter) PMID:15338614
- tbb-2: (Nematoda Life Stage, in situ reporter) PMID:15338614
- sup-34: (adult Ce, in situ reporter) PMID:27560950; (L4 larva Ce, in situ reporter) PMID:27560950
- ptb-1: (Nematoda Life Stage, in situ reporter) PMID:15338614
- unc-78: (Nematoda Life Stage, in situ reporter) PMID:21551072
- sup-28: (L4 larva Ce, in situ reporter) PMID:27560950; (adult Ce, in situ reporter) PMID:27560950
- Y47G6A.7: (Nematoda Life Stage, in situ reporter) PMID:15338614
- glb-12: (Nematoda Life Stage, in situ reporter) PMID:26621324
- msp-57: (Nematoda Life Stage, immunohistochemistry) PMID:15975936
- msp-81: (Nematoda Life Stage, immunohistochemistry) PMID:15975936
- msp-71: (Nematoda Life Stage, immunohistochemistry) PMID:15975936
- msp-38: (Nematoda Life Stage, immunohistochemistry) PMID:15975936
- msp-10 (Major sperm protein 10/36/56/76): (Nematoda Life Stage, immunohistochemistry) PMID:15975936
- ost-1: (Nematoda Life Stage, in situ reporter) PMID:15338614
- vrk-1: (Nematoda Life Stage, in situ reporter) PMID:26827901
- ddx-23 (putative ATP-dependent RNA helicase DDX23): (Nematoda Life Stage, in situ reporter) PMID:26601717
- crt-1: (Nematoda Life Stage, in situ reporter) PMID:11580896
- alg-2: (Nematoda Life Stage, in situ reporter) PMID:22448270
- msp-40: (Nematoda Life Stage, immunohistochemistry) PMID:15975936
- ins-34: (Nematoda Life Stage, in situ reporter) PMID:23539137
- unc-83: (Nematoda Life Stage, immunohistochemistry) PMID:11748140
- T24H10.1: (Nematoda Life Stage, in situ reporter) PMID:15338614
- vha-6: (Nematoda Life Stage, in situ reporter) PMID:11441002
- nas-22: (Nematoda Life Stage, in situ reporter) PMID:15338614
- msp-49: (Nematoda Life Stage, immunohistochemistry) PMID:15975936
- rpl-28: (Nematoda Life Stage, in situ reporter) PMID:15338614
- ufm-1: (Nematoda Life Stage, in situ reporter) PMID:15338614
- lin-4: (Nematoda Life Stage, in situ reporter) PMID:18981266
- T26C12.1: (Nematoda Life Stage, in situ reporter) PMID:15338614
- R12C12.6: (Nematoda Life Stage, in situ reporter) PMID:11997343
- vab-19 (ANK_REP_REGION domain-containing protein): (Nematoda Life Stage, in situ reporter) PMID:21572423
- alg-1: (Nematoda Life Stage, in situ reporter) PMID:15338614; (Nematoda Life Stage, immunohistochemistry) PMID:22448270
- vha-7: (Nematoda Life Stage, in situ reporter) PMID:11441002
- mir-52: (Nematoda Life Stage, in situ reporter) PMID:20421599; (Nematoda Life Stage, in situ reporter) PMID:18981266
- msp-36: (Nematoda Life Stage, immunohistochemistry) PMID:15975936
- mab-23: (Nematoda Life Stage, in situ reporter) PMID:12231628
- evl-20: (Nematoda Life Stage, in situ reporter) PMID:12015966
- ttyh-1: (Nematoda Life Stage, in situ reporter) PMID:15338614
- inx-10: (Nematoda Life Stage, in situ reporter) PMID:19621339
- lin-29: (Nematoda Life Stage, in situ reporter) PMID:17244357
- mir-265: (Nematoda Life Stage, in situ reporter) PMID:18981266
- ceh-39: (Nematoda Life Stage, in situ reporter) PMID:17244357
- tat-4: (adult Ce, in situ reporter) PMID:18831765
- tdc-1: (Nematoda Life Stage, in situ reporter) PMID:25594177
- F23F1.5: (Nematoda Life Stage, in situ reporter) PMID:15338614
- dmd-9: (L4.7 larva Ce, expression assay) PMID:36454093; (L4.6 larva Ce, expression assay) PMID:36454093; 4 more
- ins-39: (Nematoda Life Stage, in situ reporter) PMID:23539137
- vsra-1: (Nematoda Life Stage, expression assay) PMID:36790166
- dre-1: (Nematoda Life Stage, in situ reporter) PMID:17336909
- unc-50: (Nematoda Life Stage, in situ reporter) PMID:17853888
- mlck-1: (Nematoda Life Stage, expression assay) PMID:30088798
- msp-78: (Nematoda Life Stage, immunohistochemistry) PMID:15975936
- asp-3 (Aspartic protease 3): (Nematoda Life Stage, in situ reporter) PMID:11997343
- Y41D4A.4: (Nematoda Life Stage, in situ reporter) PMID:15338614
- ins-6: (Nematoda Life Stage, in situ reporter) PMID:23539137
- unc-62: (Nematoda Life Stage, in situ reporter) PMID:17244357; (Nematoda Life Stage, in situ reporter) PMID:23586691
- mir-53: (Nematoda Life Stage, in situ reporter) PMID:18981266; (Nematoda Life Stage, in situ reporter) PMID:20421599
- swm-1: (Nematoda Life Stage, expression assay) PMID:30470702
- msp-65: (Nematoda Life Stage, immunohistochemistry) PMID:15975936
- osm-11: (Nematoda Life Stage, immunohistochemistry) PMID:18700817
- rga-2: (Nematoda Life Stage, in situ reporter) PMID:17537791
- hda-2: (adult Ce, in situ reporter) PMID:34843089
- mir-359: (Nematoda Life Stage, in situ reporter) PMID:18981266
- msp-74 (MSP domain-containing protein): (Nematoda Life Stage, immunohistochemistry) PMID:15975936
- nid-1: (Nematoda Life Stage, immunohistochemistry) PMID:11071916; (Nematoda Life Stage, expression assay) PMID:32550405
- msp-79: (Nematoda Life Stage, immunohistochemistry) PMID:15975936
- tat-2: (adult Ce, in situ reporter) PMID:18831765
- moc-1: (Nematoda Life Stage, in situ reporter) PMID:15338614
- R12E2.13 (MIR domain-containing protein): (Nematoda Life Stage, in situ reporter) PMID:15338614
- smgl-1: (Nematoda Life Stage, in situ reporter) PMID:15338614
- inx-5: (Nematoda Life Stage, in situ reporter) PMID:19621339
- msp-3: (Nematoda Life Stage, immunohistochemistry) PMID:15975936
- ins-7: (Nematoda Life Stage, in situ reporter) PMID:23539137
- rpl-24: (Nematoda Life Stage, in situ reporter) PMID:15338614
- mdt-15 (Mediator of RNA polymerase II transcription subunit 15): (Nematoda Life Stage, in situ reporter) PMID:15338614
- fln-1: (Nematoda Life Stage, in situ reporter) PMID:20707996; (Nematoda Life Stage, in situ reporter) PMID:21799850
- msp-142: (Nematoda Life Stage, immunohistochemistry) PMID:15975936
- rin-1 (Protein kinase domain-containing protein;Protein sprint;Rab-GAP TBC domain-containing protein;SH2 domain-containing protein;TLDc domain-containing protein;VPS9 domain-containing protein): (Nematoda Life Stage, in situ reporter) PMID:23900541
- sqv-5: (Nematoda Life Stage, immunohistochemistry) PMID:12761549
- toh-1: (Nematoda Life Stage, in situ reporter) PMID:20109220
- isp-1: (Nematoda Life Stage, in situ reporter) PMID:15338614
- hut-1 (UAA transporter): (Nematoda Life Stage, in situ reporter) PMID:19270184
- msp-152: (Nematoda Life Stage, immunohistochemistry) PMID:15975936
- msp-64: (Nematoda Life Stage, immunohistochemistry) PMID:15975936
- rsef-1: (Nematoda Life Stage, in situ reporter) PMID:11997343
- dsh-1: (Nematoda Life Stage, in situ reporter) PMID:21912529
- msp-41: (Nematoda Life Stage, immunohistochemistry) PMID:15975936
- irk-2: (adult Ce, in situ reporter) PMID:22281198
- got-1.2: (Nematoda Life Stage, in situ reporter) PMID:15338614
- crb-3: (L4 larva Ce, in situ reporter) PMID:25661870
- ppk-2 (1-phosphatidylinositol-5-phosphate 4-kinase): (Nematoda Life Stage, in situ reporter) PMID:15338614
- daf-28: (Nematoda Life Stage, in situ reporter) PMID:23539137
- mir-259: (Nematoda Life Stage, in situ reporter) PMID:18981266
- cnb-1: (Nematoda Life Stage, in situ reporter) PMID:15338614
- eif-3.E (Eukaryotic translation initiation factor 3 subunit E): (Nematoda Life Stage, in situ reporter) PMID:15338614
- smf-1: (Nematoda Life Stage, in situ reporter) PMID:19924247
- inx-11: (Nematoda Life Stage, in situ reporter) PMID:19621339
- msp-37 (pseudo): (Nematoda Life Stage, immunohistochemistry) PMID:15975936
- gale-1: (Nematoda Life Stage, in situ reporter) PMID:15338614
- mir-237: (L3 larva Ce, in situ reporter) PMID:16217741
- sup-33: (L4 larva Ce, in situ reporter) PMID:27560950
- lin-26: (Nematoda Life Stage, immunohistochemistry) PMID:8787733; (Nematoda Life Stage, in situ reporter) PMID:14732406
- cnp-3: (Nematoda Life Stage, in situ reporter) PMID:18460897
- Y48C3A.1: (Nematoda Life Stage, in situ reporter) PMID:15338614
- siah-1: (Nematoda Life Stage, in situ reporter) PMID:15338614
- F33H2.3: (Nematoda Life Stage, in situ reporter) PMID:15338614
- clh-3: (Nematoda Life Stage, in situ reporter) PMID:11078724
- tre-3 (Trehalase): (Nematoda Life Stage, in situ reporter) PMID:15338614
- msp-50: (Nematoda Life Stage, immunohistochemistry) PMID:15975936
- rpl-34: (Nematoda Life Stage, in situ reporter) PMID:15338614
- ins-17: (Nematoda Life Stage, in situ reporter) PMID:23539137; (Nematoda Life Stage, in situ reporter) PMID:23132577
- cyn-4: (Nematoda Life Stage, in situ reporter) PMID:15151984
- msp-51: (Nematoda Life Stage, immunohistochemistry) PMID:15975936
- mir-90: (Nematoda Life Stage, in situ reporter) PMID:18981266
- pak-1: (Nematoda Life Stage, in situ reporter) PMID:9535804
- try-5: (Nematoda Life Stage, in situ reporter) PMID:30470702
- ifa-1: (Nematoda Life Stage, in situ reporter) PMID:14529618
- daf-12: (Nematoda Life Stage, in situ reporter) PMID:10859169
- ccm-3: (Nematoda Life Stage, in situ reporter) PMID:15338614
- srg-33: (Nematoda Life Stage, in situ reporter) PMID:29293491; (Nematoda Life Stage, in situ reporter) PMID:15338614
- msp-29: (Nematoda Life Stage, immunohistochemistry) PMID:15975936
- sqv-4: (Nematoda Life Stage, in situ reporter) PMID:12391315
- tsg-101 (Tumor susceptibility gene 101 protein): (Nematoda Life Stage, in situ reporter) PMID:15338614
- mir-358: (Nematoda Life Stage, in situ reporter) PMID:18981266
- sqv-1 (UDP-glucuronate decarboxylase): (Nematoda Life Stage, immunohistochemistry) PMID:12761549
- rsp-8: (Nematoda Life Stage, in situ reporter) PMID:15338614
- apl-1: (Nematoda Life Stage, in situ reporter) PMID:18262516
- daf-18: (Nematoda Life Stage, in situ reporter) PMID:22916028
- fos-1: (Nematoda Life Stage, in situ reporter) PMID:17942488
- jun-1: (Nematoda Life Stage, in situ reporter) PMID:17244357
- msp-77 (Major sperm protein 77/79): (Nematoda Life Stage, immunohistochemistry) PMID:15975936
- vps-52: (Nematoda Life Stage, in situ reporter) PMID:15338614
- mir-84: (L3 larva Ce, in situ reporter) PMID:16217741
- nuo-3: (Nematoda Life Stage, in situ reporter) PMID:15338614
- msp-31: (Nematoda Life Stage, immunohistochemistry) PMID:15975936
- msp-76: (Nematoda Life Stage, immunohistochemistry) PMID:15975936
- cog-1 (Homeobox domain-containing protein): (adult Ce, in situ reporter) PMID:30745431; (Nematoda Life Stage, in situ reporter) PMID:35504914; 2 more
- prkl-1: (Nematoda Life Stage, in situ reporter) PMID:24098140; (Nematoda Life Stage, in situ reporter) PMID:21912529
- par-3: (Nematoda Life Stage, immunohistochemistry) PMID:15151982
- emb-9: (Nematoda Life Stage, expression assay) PMID:32550405
- nck-1: (Nematoda Life Stage, in situ reporter) PMID:21443870
- pld-1: (Nematoda Life Stage, in situ reporter) PMID:15338614
- homt-1: (Nematoda Life Stage, in situ reporter) PMID:17573073
- gsr-1 (Glutathione reductase, mitochondrial): (Nematoda Life Stage, in situ reporter) PMID:27117030
- cls-1: (Nematoda Life Stage, in situ reporter) PMID:15338614
- mir-786: (Nematoda Life Stage, in situ reporter) PMID:18981266
- msp-32: (Nematoda Life Stage, immunohistochemistry) PMID:15975936
- Y54F10AL.1: (Nematoda Life Stage, in situ reporter) PMID:15338614
- ins-8: (Nematoda Life Stage, in situ reporter) PMID:23539137
- ifc-2: (Nematoda Life Stage, expression assay) PMID:32081918; (Nematoda Life Stage, in situ reporter) PMID:32081918; 1 more
- dog-1 (Helicase ATP-binding domain-containing protein): (Nematoda Life Stage, in situ reporter) PMID:15338614
- sorb-1: (Nematoda Life Stage, in situ reporter) PMID:28978740
- msp-19 (Major sperm protein 19/31/40/45/50/51/53/59/61/65/81/113/142): (Nematoda Life Stage, immunohistochemistry) PMID:15975936
- nas-9: (Nematoda Life Stage, in situ reporter) PMID:20109220
- ceh-63: (Nematoda Life Stage, in situ reporter) PMID:22207033; (Nematoda Life Stage, in situ reporter) PMID:17244357
- msp-46: (Nematoda Life Stage, immunohistochemistry) PMID:15975936
- ins-36: (Nematoda Life Stage, in situ reporter) PMID:23539137
- rme-8 (J domain-containing protein): (Nematoda Life Stage, immunohistochemistry) PMID:11451999
- riok-1: (Nematoda Life Stage, in situ reporter) PMID:24929033
- rnf-121: (Nematoda Life Stage, in situ reporter) PMID:20357004
- ifb-1: (Nematoda Life Stage, in situ reporter) PMID:11427699
- lin-22: (Nematoda Life Stage, in situ reporter) PMID:15338614
- ifa-4: (adult Ce, expression assay) PMID:29511101
- hgrs-1: (Nematoda Life Stage, immunohistochemistry) PMID:15998324
- gvd-1 (Mediator of RNA polymerase II transcription subunit 21): (L3 larva Ce, in situ reporter) PMID:37310364; (L4 larva Ce, in situ reporter) PMID:37310364
- arf-1: (Nematoda Life Stage, in situ reporter) PMID:15576487
- unc-60 (Actin-depolymerizing factor 2): (Nematoda Life Stage, in situ reporter) PMID:24662568
- pezo-1: (Nematoda Life Stage, in situ reporter) PMID:35100363
- msp-72: (Nematoda Life Stage, immunohistochemistry) PMID:15975936
- tbc-11: (Nematoda Life Stage, in situ reporter) PMID:15338614
- rap-2: (Nematoda Life Stage, in situ reporter) PMID:15338614
- ZC506.1: (newly molted young adult hermaphrodite Ce, in situ reporter) PMID:35192599
- mir-85: (Nematoda Life Stage, in situ reporter) PMID:18981266
- msp-63: (Nematoda Life Stage, immunohistochemistry) PMID:15975936
- dgn-1: (Nematoda Life Stage, in situ reporter) PMID:16611689
- frk-1: (Nematoda Life Stage, in situ reporter) PMID:26358719
- ncr-1: (Nematoda Life Stage, in situ reporter) PMID:15509773
- num-1: (Nematoda Life Stage, in situ reporter) PMID:18493060
- mig-10: (Nematoda Life Stage, in situ reporter) PMID:24553288
- ins-15: (Nematoda Life Stage, in situ reporter) PMID:23539137
- pat-3: (Nematoda Life Stage, in situ reporter) PMID:21572423
- teg-1 (GYF domain-containing protein): (Nematoda Life Stage, immunohistochemistry) PMID:28180320
- mir-785: (Nematoda Life Stage, in situ reporter) PMID:18981266
- msp-33: (Nematoda Life Stage, immunohistochemistry) PMID:15975936
- dhs-21: (Nematoda Life Stage, in situ reporter) PMID:11997343
- dna-2: (Nematoda Life Stage, in situ reporter) PMID:12661765
- msp-59: (Nematoda Life Stage, immunohistochemistry) PMID:15975936
- lit-1: (Nematoda Life Stage, in situ reporter) PMID:24999833
- toca-2: (Nematoda Life Stage, in situ reporter) PMID:11997343
- pqbp-1.1: (Nematoda Life Stage, in situ reporter) PMID:15338614
- sup-5: (L4 larva Ce, in situ reporter) PMID:27560950; (adult Ce, in situ reporter) PMID:27560950
- msp-45: (Nematoda Life Stage, immunohistochemistry) PMID:15975936
- mig-38: (Nematoda Life Stage, in situ reporter) PMID:15338614
- nsf-1: (Nematoda Life Stage, in situ reporter) PMID:16769048
- mir-1022: (Nematoda Life Stage, in situ reporter) PMID:29481550
- mir-80 (ncRNA): (Nematoda Life Stage, in situ reporter) PMID:18981266
- ubq-2: (Nematoda Life Stage, in situ reporter) PMID:7556908
- unc-14: (Nematoda Life Stage, in situ reporter) PMID:28889102
- mir-71: (Nematoda Life Stage, in situ reporter) PMID:18981266
- nhr-112: (Nematoda Life Stage, in situ reporter) PMID:15338614
- puf-9: (Nematoda Life Stage, in situ reporter) PMID:17412319
- soc-2: (Nematoda Life Stage, in situ reporter) PMID:15338614
- pat-12: (Nematoda Life Stage, in situ reporter) PMID:15338614; (Nematoda Life Stage, in situ reporter) PMID:21130760
- mir-357: (Nematoda Life Stage, in situ reporter) PMID:18981266
- C33A11.2: (Nematoda Life Stage, in situ reporter) PMID:24098140
- msp-58: (Nematoda Life Stage, immunohistochemistry) PMID:15975936
- metl-1: (Nematoda Life Stage, in situ reporter) PMID:15338614
- hum-5 (Unconventional myosin-Id): (Nematoda Life Stage, in situ reporter) PMID:15338614
- elo-3: (Nematoda Life Stage, in situ reporter) PMID:15338614
- mir-252: (Nematoda Life Stage, in situ reporter) PMID:18981266

Further genes annotated to more specific terms (112):
aat-1, aff-1, ags-3, ben-1, bro-1, cdh-3, cdk-4, ced-5, cgef-1, cht-3, ckb-2, csb-1, ctsa-1.1, dcar-1, dock-11, ect-2, egl-13, egl-17, egl-21, egl-26, egl-3, egl-38, eps-8, exc-5, exc-9,
flp-11, flp-22, folr-1, frm-2, gap-3, gem-4, gly-2, gsp-1, hid-1, him-4, hsp-43, ida-1, ina-1, itr-1, kal-1, kcc-2, ldb-1, let-23, let-413, let-805, lev-8, lgc-55, lim-6, lin-11, lis-1,
maco-1, mek-1, mua-6, nas-21, nas-5, nex-1, nhr-40, nhr-60, nhr-67, nhr-69, nhx-3, nlp-2, nlp-7, nud-1, ocr-2, ocr-4, octr-1, osm-9, pdi-6, pes-8, pha-4, pix-1, plc-3, pnc-1, ptc-3,
rab-3, rbm-26, rege-1, rgef-1, rrc-1, sca-1, sek-1, ser-1, ser-2, shn-1, smo-1, snb-1, snt-1, sra-9, srb-6, sri-5, stim-1, sur-5, syd-2, tag-52, tag-77, tbb-1, ten-1, uig-1, unc-10,
unc-104, unc-108, unc-11, unc-18, unc-31, unc-57, unc-64, unc-73, vab-23, Y18D10A.23, zfp-2, zmp-5

Identifier: WBbt:0006760
Parent terms: is a Tissue; part of hermaphrodite gonad; part of egg-laying apparatus
Child terms with annotated genes: dorsal uterine cell (7); uterine toroidal epithelial cell (50); uterine seam cell (44); uterine-vulval cell (54)
